Organism: Schizosaccharomyces pombe
Source: PomBase single-locus phenotype annotations

Genes whose perturbation gives this phenotype (8):
- alm1 (nucleoporin Alm1): alm1delta (deletion, microscopy) PMID:38917328
- cdc13 (G2/M B-type cyclin Cdc13): cdc13delta (deletion, microscopy) PMID:8552194
- cdc18 (MCM loader): cdc18+ (wild_type, Overexpression, microscopy) PMID:12419251
- cdc25 (protein tyrosine phosphatase Cdc25): cdc25-22 (amino_acid_mutation, Knockdown, microscopy) PMID:26869222
- cut2 (securin cut2): cut2-364 (partial_amino_acid_deletion, Not assayed or wild type, microscopy) PMID:8978688
- nup189 (nucleoporin Nup98 and Nup96): nup189delta (deletion, microscopy) PMID:12376568
- orc1 (origin recognition complex subunit Orc1): orc1+ (wild_type, Overexpression, microscopy) PMID:8895665
- plo1 (Polo kinase Plo1): plo1-K69R (amino_acid_mutation, Overexpression, microscopy) PMID:12615979

Further genes annotated to more specific terms (8):
- ade10 (bifunctional IMP cyclohydrolase/phosphoribosylaminoimidazolecarboxamideformyltransferase)
- ade4 (amidophosphoribosyltransferase Ade4)
- ade5 (phosphoribosylglycinamide formyltransferase)
- ade6 (phosphoribosylaminoimidazole carboxylase Ade6)
- ade7 (phosphoribosylaminoimidazolesuccinocarboxamide synthase)
- ade8 (adenylosuccinate lyase Ade8)
- rum1 (CDK inhibitor Rum1)
- tgs1 (RNA methyltransferase Tgs1)

Phenotype: enlarged nucleus during vegetative growth
A physical cellular phenotype observed in the vegetative growth phase of the life cycle in which the nucleus is larger than normal.
Identifier: FYPO:0000344
Synonyms: enlarged nuclei during vegetative growth
Parent terms: is a abnormal nuclear morphology during vegetative growth; is a enlarged nucleus
Child terms with annotated genes: inviable after spore germination, without cell division, abnormal septum morphology, enlarged nucleus (1); swollen elongated cell with enlarged nucleus (10)
